# neuropeptide signaling pathway (GO:0007218)

Organism: Caenorhabditis elegans
Source: WormEnrichr library GO Biological Process GeneRIF Predicted zscore
Set type: genes predicted for the term from their co-expression with genes already linked to it

Genes (200):
unc-58, npr-16, seb-3, mgl-3, srsy-2, tyra-3, trp-2, unc-80, acy-2, flp-19, snt-4, rbf-1, unc-36, twk-17, nhr-1, apt-9, nlp-14, abts-3, ckr-2, lgc-56, kcnl-2, nca-2, npr-7, F21D12.3, flp-1,
unc-18, W05H12.1, marc-5, ilcr-1, kcnl-1, egl-21, cdka-1, sul-2, pde-4, nanp-1, dop-2, dop-5, dgk-5, nrx-1, pghm-1, jnk-1, frpr-18, F10E7.9, unc-9, cpna-5, aex-6, shl-1, H10E21.5, F54G2.1, drn-1,
lgc-38, lgc-57, unc-13, unc-25, glc-3, ssr-2, snt-3, nssp-60, mfsd-6, glb-25, unc-77, pll-1, lim-9, aex-3, unc-104, ptl-1, F20D6.8, ZK265.7, nrsn-1, nlp-13, K05F1.6, cest-19, pdf-2, nlp-18, eat-4,
zig-5, R13H4.5, madd-4, aat-5, nlp-1, dmsr-1, tbc-16, T28D6.5, dop-3, cah-6, pdf-1, tbc-8, nlp-3, kvs-3, gpcp-1, rab-3, sol-1, glr-5, F19C6.3, nep-21, aexr-3, cah-2, daf-37, kin-1, nssp-70,
ckk-1, clh-2, flp-7, tag-180, rga-6, H01G02.3, twk-43, sue-1, cka-2, dop-1, slo-2, unc-43, pitp-1, T07F12.4, unc-10, plc-1, F20A1.4, sipa-1, trk-1, unc-17, T12A7.2, arrd-17, unc-2, DH11.5, C26D10.6,
flp-9, cho-1, pde-1, nlp-55, rgs-6, gpa-3, rpy-1, mpz-1, jip-1, K02F2.5, Y9C2UA.1, npr-18, clip-1, pde-3, flp-14, cmk-1, gbb-1, kcnl-3, unc-41, syd-1, unc-79, arcp-1, nep-26, lgc-39, C34B4.3,
amt-3, F54C9.7, lite-1, F28E10.1, F58H1.7, prhg-1, exp-2, gar-2, flp-18, T09B9.3, unc-14, nlp-8, VM106R.1, frm-8, tpan-1, frpr-9, pdfr-1, unc-1, shw-1, snt-1, unc-7, unc-103, npr-2, glb-24, ida-1,
npr-3, cal-4, gbb-2, qui-1, tpa-1, nlp-99, ncx-4, nssp-80, arrd-6, cab-1, dmsr-8, cha-1, ZC581.9, shk-1, kcnl-4, F32B5.7, egl-47, nep-11, sbt-1, C03H5.6, F25E5.16, tom-1, avr-14, gpa-7, flp-15
